Organism: Aspergillus nidulans FGSC A4
Source: Gene Ontology annotations
Aspect: cellular component
Evidence codes: EXP inferred from experiment; IBA biological aspect of ancestor; IDA direct assay; IEA electronic annotation; IGI genetic interaction; ISS sequence or structural similarity; NAS non-traceable author statement

Genes annotated directly (31):
- ANIA_08769 (SNAP receptor SNC2): is active in, IBA | located in, IDA PMID:18216285; IDA PMID:5886; IEA
- apsA (protein apsA): located in, IDA PMID:9379904
- chsB (chitin synthase class II): located in, EXP PMID:19411617; EXP PMID:25955346; EXP PMID:29387789; EXP PMID:29608571; 1 more | is active in, IBA
- acpA (acyl carrier protein): is active in, IBA | located in, IEA; ISS
- tcsB (putative sensor histidine kinase/response regulator TcsB/Sln1): is active in, IBA | located in, IGI with SGD:S000001409 PMID:12406718; NAS PMID:12406718; IEA; ISS PMID:12406718
- ANIA_05194 (putative ATP-dependent permease ADP1): is active in, IEA
- palC: is active in, IBA | located in, IDA PMID:17696968
- uapA: is active in, IBA | located in, IDA PMID:16923727; IDA PMID:17126042; IDA PMID:20002879; IDA PMID:21722649; 1 more
- chsC: located in, EXP PMID:15947204; IEA | is active in, IBA
- faa4 (long-chain fatty acid-CoA ligase FAA1): is active in, IBA | located in, IDA PMID:20354844
- rho3 (Rho family GTPase RHO3): is active in, IBA; IEA | located in, IEA
- csmA: located in, EXP PMID:15703213; EXP PMID:25955346; IEA
- ANIA_02766 (1-phosphatidylinositol-4-phosphate 5-kinase): is active in, IBA; IEA
- ANIA_00462 (GTP-Rho binding exocyst subunit SEC3): is active in, IBA | located in, IDA PMID:18216285
- ANIA_05020 (Arf family GTPase arfB): is active in, IBA | located in, IDA PMID:18539885
- ANIA_10701 (CDP-diacylglycerol-serine O-phosphatidyltransferase): is active in, IEA
- uapC: is active in, IBA | located in, IDA PMID:11017766; IEA
- ANIA_07571 (Mechanosensitive ion channel family): is active in, IBA; IEA
- ANIA_05011: is active in, IEA | located in, IEA
- tmpA: is active in, IBA | located in, IDA PMID:16420356
- ANIA_06053 (serine/threonine protein kinase): located in, EXP PMID:35941834; IEA | is active in, IBA
- ANIA_02251 (protein BEST1): is active in, IBA | located in, IDA PMID:21596151; IEA
- chsA (chitin synthase class I): located in, EXP PMID:15947204; IEA | is active in, IBA
- azgA (protein azgA): is active in, IBA | located in, IDA PMID:17126042
- ANIA_05860 (hexose transporter mstE): located in, IDA PMID:16418173
- ANIA_03090 (guanine nucleotide-binding protein subunit alpha ganA): is active in, IEA
- ANIA_06118 (dicarboxylic amino acid permease agtA): located in, IDA PMID:19168757; IDA PMID:21226815; IDA PMID:22489878
- palH: is active in, IBA | located in, IDA PMID:20368671; IEA
- palI: is active in, IBA | located in, IDA PMID:17951518; IEA
- alcS: is active in, IBA | located in, IDA PMID:16531087; IEA
- chiA: located in, EXP PMID:18420434; IEA

Genes annotated directly: located in, IEA (95):
abnD, ampp, ANIA_00015, ANIA_00245, ANIA_00404, ANIA_00682, ANIA_00739, ANIA_00771, ANIA_00933, ANIA_01120, ANIA_01124, ANIA_01240, ANIA_01287, ANIA_01573, ANIA_02321, ANIA_02445, ANIA_02690, ANIA_03053, ANIA_03061, ANIA_03247, ANIA_03329, ANIA_03341, ANIA_03608, ANIA_03730, ANIA_03842,
ANIA_03883, ANIA_03914, ANIA_03952, ANIA_04109, ANIA_04378, ANIA_04422, ANIA_04615, ANIA_04702, ANIA_04749, ANIA_05107, ANIA_05302, ANIA_05357, ANIA_05394, ANIA_05427, ANIA_05678, ANIA_05742, ANIA_05762, ANIA_06115, ANIA_06237, ANIA_06481, ANIA_06487, ANIA_06620, ANIA_06805, ANIA_06819, ANIA_06948,
ANIA_07322, ANIA_07511, ANIA_07879, ANIA_07972, ANIA_08219, ANIA_08344, ANIA_08423, ANIA_08488, ANIA_08743, ANIA_08813, ANIA_08941, ANIA_09342, ANIA_09344, ANIA_10377, ANIA_10891, ANIA_10893, ANIA_10949, ANIA_11104, ANIA_11152, ANIA_11196, aps2, atrA, atrB, atrC, atrD,
atrF, bglE, btgC, cch1, cp1, cprA, csmB, eglC, ergS, exgD, gel1, gel2, hxnP, las21, prm1, qutD, snf4, snf7, utr2, xgeA

Genes annotated directly: is active in, IBA | located in, IEA (82):
- alnE
- ANIA_00042 (putative CorA family metal ion transporter)
- ANIA_00209 (ammonium permease mepB)
- ANIA_00317 (EF hand domain protein)
- ANIA_00318 (plasma-membrane proton-efflux P-type ATPase)
- ANIA_00399 (protein nrtB)
- ANIA_00498 (uncharacterized protein)
- ANIA_00732 (polyamine transporter family protein)
- ANIA_00799 (uncharacterized protein)
- ANIA_01073 (putative MFS peptide transporter)
- ANIA_01181 (ammonium permease MEP2)
- ANIA_01331 (SUR7/PalI family protein)
- ANIA_01462 (cytoskeletal protein-binding protein SLA1)
- ANIA_01481 (MDR family MFS transporter)
- ANIA_01628 (Na(+)-exporting P-type ATPase enaB)
- ANIA_01691 (uncharacterized protein)
- ANIA_01920
- ANIA_02132 (FluC/FEX family fluoride channel)
- ANIA_02663 (uncharacterized protein)
- ANIA_02985 (MDR family MFS transporter)
- ANIA_03102 (protein phkA)
- ANIA_03163 (protein stoA)
- ANIA_03208 (ferric reductase family protein)
- ANIA_03232 (putative MFS pantothenate transporter)
- ANIA_03408 (peptide MFS transporter)
- ANIA_03424 (oxysterol-binding protein related protein OSH3)
- ANIA_03491 (uncharacterized protein)
- ANIA_04101 (arsenic resistance protein)
- ANIA_04131 (uncharacterized protein)
- ANIA_04367 (chitin synthase chsF)
- ANIA_04685 (putative RAS small monomeric GTPase (Rsr1))
- ANIA_04816 (uncharacterized protein)
- ANIA_04859 (H(+)-exporting P2-type ATPase pmaA)
- ANIA_04906 (ferric reductase family protein)
- ANIA_05035 (uncharacterized protein)
- ANIA_05187 (putative Na/H antiporter)
- ANIA_05192 (long-chain fatty acid transporter fatA)
- ANIA_05213 (SUR7/PalI family protein)
- ANIA_05493 (protein cntA)
- ANIA_05540 (MFS transporter)
- ANIA_05628 (putative MFS transporter)
- ANIA_05636 (protein trkA)
- ANIA_05656 (MFS transporter)
- ANIA_06177 (protein floA)
- ANIA_06443 (ATP-binding cassette transporter YOR1)
- ANIA_06451 (MFS transporter)
- ANIA_06642 (Na(+)-exporting P-type ATPase enaA)
- ANIA_06649 (long-chain fatty acid transporter fatC)
- ANIA_07041 (protein msbA)
- ANIA_07250 (protein nha1)
- ANIA_07463 (ammonium permease meaA)
- ANIA_07662 (protein freA)
- ANIA_07898 (protein dbaD)
- ANIA_07936 (MFS transporter)
- ANIA_08029 (protein trkB)
- ANIA_08089 (MFS transporter)
- ANIA_08621 (putative MFS multidrug transporter)
- ANIA_08903 (putative MFS peptide transporter)
- ANIA_08915 (putative MFS peptide transporter)
- ANIA_08993 (uncharacterized protein)
- ANIA_09133 (TDT family transporter)
- ANIA_10013 (putative MFS multidrug transporter)
- ANIA_10136 (putative potassium transporter)
- ANIA_10235 (uncharacterized protein)
- ANIA_10779 (SKN1/KRE6 family beta-glucan synthesis-associated protein)
- ANIA_10791 (1-phosphatidylinositol 4-kinase LSB6)
- ANIA_10982 (putative potassium/sodium P-type ATPase)
- ANIA_11016 (putative malic acid transport protein)
- apdF
- cdc42 (Rho family GTPase cdc42)
- chsD (chitin synthase D)
- end3 (cytoskeletal adaptor protein SagA)
- fcyB
- pan1 (actin cytoskeleton-regulatory complex protein PAN1)
- rasA (Ras family GTPase rasA)
- rho2 (putative Rho GTPase Rho 2)
- rhoA
- rhoC
- sho1 (osmosensor SHO1)
- srgA (Rab family GTPase SEC4)
- stt4 (1-phosphatidylinositol 4-kinase STT4)
- zrfB (low-affinity Zn(2+) transporter ZRT2)

Genes annotated directly: is active in, IBA (322):
afoB, ANIA_00056, ANIA_00144, ANIA_00218, ANIA_00229, ANIA_00332, ANIA_00366, ANIA_00374, ANIA_00382, ANIA_00418, ANIA_00449, ANIA_00463, ANIA_00469, ANIA_00489, ANIA_00528, ANIA_00571, ANIA_00660, ANIA_00697, ANIA_00754, ANIA_00773, ANIA_00791, ANIA_00823, ANIA_00830, ANIA_00970, ANIA_01025,
ANIA_01093, ANIA_01186, ANIA_01243, ANIA_01280, ANIA_01502, ANIA_01515, ANIA_01588, ANIA_01606, ANIA_01612, ANIA_01631, ANIA_01647, ANIA_01741, ANIA_01839, ANIA_01912, ANIA_02011, ANIA_02050, ANIA_02053, ANIA_02130, ANIA_02215, ANIA_02282, ANIA_02289, ANIA_02308, ANIA_02358, ANIA_02363, ANIA_02419,
ANIA_02427, ANIA_02560, ANIA_02581, ANIA_02591, ANIA_02598, ANIA_02643, ANIA_02651, ANIA_02669, ANIA_02707, ANIA_02730, ANIA_02746, ANIA_02822, ANIA_02827, ANIA_02840, ANIA_02864, ANIA_02880, ANIA_02934, ANIA_02982, ANIA_03041, ANIA_03091, ANIA_03092, ANIA_03159, ANIA_03160, ANIA_03171, ANIA_03209,
ANIA_03214, ANIA_03231, ANIA_03237, ANIA_03254, ANIA_03264, ANIA_03270, ANIA_03302, ANIA_03352, ANIA_03383, ANIA_03398, ANIA_03519, ANIA_03658, ANIA_03696, ANIA_03722, ANIA_03729, ANIA_03746, ANIA_03757, ANIA_03773, ANIA_03781, ANIA_03813, ANIA_03820, ANIA_03821, ANIA_03837, ANIA_03884, ANIA_03915,
ANIA_03931, ANIA_03936, ANIA_03985, ANIA_03997, ANIA_04066, ANIA_04098, ANIA_04103, ANIA_04113, ANIA_04119, ANIA_04150, ANIA_04152, ANIA_04171, ANIA_04180, ANIA_04241, ANIA_04245, ANIA_04274, ANIA_04313, ANIA_04369, ANIA_04406, ANIA_04447, ANIA_04481, ANIA_04496, ANIA_04526, ANIA_04674, ANIA_04724,
ANIA_04733, ANIA_04817, ANIA_04818, ANIA_04890, ANIA_04904, ANIA_04912, ANIA_04915, ANIA_04963, ANIA_05088, ANIA_05100, ANIA_05140, ANIA_05217, ANIA_05284, ANIA_05329, ANIA_05350, ANIA_05369, ANIA_05370, ANIA_05453, ANIA_05457, ANIA_05549, ANIA_05633, ANIA_05660, ANIA_05671, ANIA_05677, ANIA_05763,
ANIA_05768, ANIA_05787, ANIA_05877, ANIA_05935, ANIA_06019, ANIA_06063, ANIA_06071, ANIA_06095, ANIA_06107, ANIA_06112, ANIA_06232, ANIA_06277, ANIA_06304, ANIA_06311, ANIA_06341, ANIA_06367, ANIA_06400, ANIA_06417, ANIA_06418, ANIA_06429, ANIA_06452, ANIA_06614, ANIA_06703, ANIA_06774, ANIA_06779,
ANIA_06782, ANIA_06783, ANIA_06820, ANIA_06871, ANIA_06909, ANIA_06927, ANIA_06928, ANIA_06940, ANIA_07112, ANIA_07167, ANIA_07200, ANIA_07225, ANIA_07243, ANIA_07286, ANIA_07295, ANIA_07317, ANIA_07373, ANIA_07390, ANIA_07466, ANIA_07518, ANIA_07536, ANIA_07557, ANIA_07585, ANIA_07618, ANIA_07683,
ANIA_07702, ANIA_07779, ANIA_07790, ANIA_07945, ANIA_07955, ANIA_07967, ANIA_07981, ANIA_08069, ANIA_08077, ANIA_08083, ANIA_08095, ANIA_08122, ANIA_08142, ANIA_08222, ANIA_08257, ANIA_08262, ANIA_08316, ANIA_08365, ANIA_08366, ANIA_08374, ANIA_08390, ANIA_08416, ANIA_08422, ANIA_08459, ANIA_08474,
ANIA_08507, ANIA_08538, ANIA_08623, ANIA_08647, ANIA_08760, ANIA_08789, ANIA_08842, ANIA_08877, ANIA_08911, ANIA_08934, ANIA_08956, ANIA_08957, ANIA_08966, ANIA_08983, ANIA_08995, ANIA_09023, ANIA_09048, ANIA_09063, ANIA_09105, ANIA_09149, ANIA_09199, ANIA_09291, ANIA_09300, ANIA_09333, ANIA_09382,
ANIA_09490, ANIA_10036, ANIA_10056, ANIA_10097, ANIA_10203, ANIA_10207, ANIA_10286, ANIA_10319, ANIA_10343, ANIA_10355, ANIA_10410, ANIA_10444, ANIA_10743, ANIA_10780, ANIA_10825, ANIA_10861, ANIA_10876, ANIA_10902, ANIA_10920, ANIA_10951, ANIA_10958, ANIA_11011, ANIA_11087, ANIA_11092, ANIA_11103,
ANIA_11138, ANIA_11180, ANIA_11208, ANIA_11211, ANIA_11609, anxc4, apyA, arfA, ausY, awh11, creD, crnA, dapB, dpp4, efr3, gprC, gprD, hsp90, mesA, mfs56, mirB, mirD, myoA, nopA, optB,
optF, palF, pkhB, pmcA, pmcB, pmcC, pmr1, preA, psrA, racA, rasB, rgd1, rhbA, sac6, sfh5, sit1, sit2, tcsA, yvc1, zrfA, zrfC, zrfD

Further genes annotated to more specific terms (16):
- ANIA_04463 (clathrin heavy chain)
- ANIA_04478 (putative cation chloride cotransporter)
- ANIA_05167 (vWFA and PH domain-containing RING finger protein)
- ANIA_06685 (putative cellular morphogenesis protein (Rax2))
- ANIA_07016 (AP-2 complex subunit alpha)
- ANIA_07310 (putative vacuolar sorting protein SNF7 family protein)
- ANIA_07741 (AP-2 complex subunit mu)
- fadA
- flbA (developmental regulator FlbA)
- ganB
- gpgA (protein gpgA)
- preB (alpha-factor pheromone receptor STE2)
- pxa1 (putative peroxisomal ABC transporter (PXA1))
- rgsA (protein rgsA)
- sfaD (G protein subunit beta)
- teaR (protein teaR)

GO term: plasma membrane
The membrane surrounding a cell that separates the cell from its external environment. It consists of a phospholipid bilayer and associated proteins.
Identifier: GO:0005886
Synonyms: cell membrane; cellular membrane; cytoplasmic membrane; plasmalemma
Parent terms: is a membrane; part of cell periphery
Child terms with annotated genes: cytoplasmic side of plasma membrane (14); extrinsic component of plasma membrane (5); plasma membrane region (5); plasma membrane protein complex (15)
